Organism: Homo sapiens
Source: miEAA, miRPathDB GO Biological process mature

microRNAs (2):
- hsa-miR-224-5p
- hsa-miR-34a-5p

microRNA set: cellular response to staurosporine
